# ZNF804B (zinc finger protein 804B)

Organism: Homo sapiens
Source: ChEA3 tissue library, adipose
Content: genes co-expressed with the factor in samples of this tissue

Co-expressed genes (300):
MTND5P3, OR52J1P, CACNG3, OR7E163P, MTND4P1, SPATA31D2P, MTND5P19, S100A7A, OR5M13P, RP11-208P4.1, POU3F4, MTCO3P31, OR2B8, OR9G3P, GABRA1, MTND5P13, SLCO1A2, OPN5, ZNF733P, HDGFL1, RP11-249L12.1, AC009967.3, HERC2P5, SLC9A4, HERC2P8,
PARP15, OR10C1, PRR27, TXNDC8, AC073072.6, MTCO2P9, MTND1P14, HNRNPA1P40, XKR9, OPHN1, CTC-539A10.7, MTCO1P51, RP11-1E11.2, AL354828.1, OR8A1, MTCO1P6, MUC7, OTOL1, C4orf36, SPC25, MTND5P24, CLNK, NEFMP1, GSG1, GNRHR2,
WDR87, AC005176.2, MTND4P27, OR5AU1, OTUD6A, RP11-624J6.2, CCDC150, PRR23C, RP11-153M7.3, OR2T34, MTCYBP28, OR8U1, ADGRG4, RP11-1217F2.9, MTCYBP16, ADAM3A, KCTD9P3, OR7E94P, OR5AZ1P, ZSWIM5P3, MORC4, TSBP1, GPR12, ANKRD30B, OR10D3,
MTND5P35, UTS2B, SV2C, CYSLTR1, CFAP97D1, OR52J3, MTND1P28, MTND5P32, CFAP54, OR4A14P, MTCYBP19, RP11-339B9.1, OR2J3, PRR23B, ORC4, OR2T27, OR10T1P, AC111200.2, TMEM45A, DGKB, TMEM182, FUT3, AC012513.4, GALNTL6, CYP3A43,
CHST9, TERB1, OR8S1, RP1-232L22__A.1, HHLA2, ELOCP33, ACBD7, ARMC10, SSX2B, RP11-234B24.5, CDH8, DCDC1, SULT1B1, DSCAM, RP11-231P20.2, HNRNPA3P8, ASTN2, RP11-93I21.2, RP5-1000K24.2, MTND5P27, LPAL2, BP-21201H5.1, GABRB3, RP11-169L17.3, ABCC13,
RP5-961K14.2, MTND2P12, PBOV1, MTCYBP31, HAMP, FTO, BCL2L15, L2HGDH, DCX, TBC1D8B, MTCYBP13, RP11-331G2.6, PACRGL, DAND5, SFTPB, RP11-451O13.1, RP11-507K13.4, PLEKHS1, CEACAM22P, NR1I3, KPNA5, PATE3, E2F3P2, OR5B2, RP11-313I2.10,
ZNF716, MTCYBP7, CYP2B6, FSIP2, MTND5P6, MGC2752, VSIG1, HHLA1, MAB21L3, RP11-461G12.2, ZNF556, CDC20B, ELMOD1, TMEM212, RP11-362I1.2, ALOX12P2, MTCO1P1, OR13F1, ZC3H11D, CYP2B7P, MTND5P30, CYP4F8, MTND5P23, CDHR4, GOLGA6B,
USP17L9P, ARSH, SLC26A8, ZKSCAN3, FAR2P1, ATP9B, HTN3, RP11-290L7.5, OLA1P3, RP11-339A11.1, GARIN2, IL36B, OR52E2, TMCC1P1, MTND6P19, SH2D3A, NF1P9, MTND4P2, MTND5P17, SSX1, TCF23, PABPC1P8, PRR19, RASEF, BOLL,
AC062016.2, BLOC1S6, ADAMTSL3, LRRK1, OR5I1, NOS2P3, RP1-303A1.1, KLHL33, ASB11, AC008565.1, MTND6P15, RP11-453D16.2, TMPRSS11BNL, CFAP92, RP11-294C11.10, RP11-255B23.1, CRX, CA6, GYG2P1, OR5B17, SMR3B, IGHVII-20-3, FUT9, RP11-209M4.1, UGT3A1,
HELB, MIPOL1, CHRNB4, SLC6A20, GLRA3, RP11-153I24.5, IYD, PGLYRP3, SULT2A1, ANKRD36BP2, IZUMO2, MS4A18, RP11-526A4.1, LRRD1, AP006285.1, AP006285.2, RP11-58E21.1, CTB-134H23.3, MGAT4C, RP11-809N15.3, ADGRF1, KCNJ6, MYT1L, ADAM29, RP11-375A20.1,
MTND1P9, SLC13A5, PGLYRP4, SLC28A2, NCMAP, MTCO2P31, MTND5P18, HRG, HNRNPA3P13, FAM241A, MTND5P12, R3HDM2P1, RHBG, AL023806.1, ZNF365, ZNF713, GOLGA6C, SLC19A4P, OR10D4P, FRK, PRSS59P, RP11-568G20.2, AGBL1, NEUROD4, NADSYN1,
CA5A, FAM228B, OR10Q2P, PCDH11Y, CTD-2542C24.2, KIAA1328, IGHVII-30-43, MTCYBP24, PGM5P2, ABHD12B, RP11-820K3.3, ATXN3, OR1S2, FLG2, MTND2P33, ASMT, MTATP6P4, ZNF554, DSG3, CASP14, MTND2P8, MOBP, NEDD4, STK33, PCDH11X
